# regulation of macrophage migration

Organism: Mus musculus
Source: Gene Ontology annotations
Aspect: biological process
Evidence codes: IDA direct assay; IEA electronic annotation; IMP mutant phenotype

Any process that modulates the frequency, rate or extent of macrophage migration.

Genes annotated directly (3):
- Csf1r (colony stimulating factor 1 receptor): involved in, IMP PMID:21610095; IEA
- Cd9 (CD9 antigen): involved in, IDA PMID:18662991
- Cd81 (CD81 antigen): involved in, IDA PMID:18662991

Further genes annotated to more specific terms (44):
AI182371, Akirin1, C3ar1, C5ar1, Ccl2, Ccl21a, Ccl5, Ccr7, Cd200, Cd200r1, Cmklr1, Csf1, Cx3cl1, Cx3cr1, Cxcl17, Cyp19a1, Emilin1, Hc, Il34, Mapk1, Mapk3, Mdk, Mif, Mmp14, Mmp28,
Mst1, Mstn, Mtus1, P2rx4, P2ry12, Ptger2, Ptk2, Ptk2b, Ptprj, Rarres2, Rtn4, Slamf1, Slamf8, Stap1, Thbs1, Tnfsf18, Trem1, Trem2, Trpv4

Identifier: GO:1905521
Parent terms: is a regulation of mononuclear cell migration
Regulates: regulates macrophage migration
Child terms with annotated genes: regulation of macrophage chemotaxis (35); regulation of microglial cell migration (8); negative regulation of macrophage migration (11); positive regulation of macrophage migration (31)
